Compound: Chk2 Inhibitor II
Species: Homo sapiens
Database: DSigDB
Evidence: kinase inhibitor profiling, RBC panel

Targets (1):
- CHEK2 (checkpoint kinase 2): 1.44% of control activity at 0.5uM
